microRNA set: GO0090314 positive regulation of protein targeting to membrane
Species: Mus musculus
Database: miEAA, miRWalk GO mature

microRNAs (10):
- mmu-miR-15a-5p
- mmu-miR-181a-5p
- mmu-miR-223-3p
- mmu-miR-24-3p
- mmu-miR-297a-5p
- mmu-miR-340-5p
- mmu-miR-362-5p
- mmu-miR-425-5p
- mmu-miR-758-3p
- mmu-miR-9-5p
